Diabetic Angiopathies
Homo sapiens, DisGeNET, curated associations

UMLS: C0011875
Class: Disease or Syndrome

Associated genes (16):
- NOS3 (nitric oxide synthase 3): score 0.52; CTD; 1 papers
- AGER (advanced glycosylation end-product specific receptor): score 0.40; CTD; 1 papers
- HP (haptoglobin): score 0.34; CTD; 1 papers
- THBS1 (thrombospondin 1): score 0.32; CTD; 1 papers
- MTHFR (methylenetetrahydrofolate reductase): score 0.31; CTD; 1 papers
- SERPINF1 (serpin family F member 1): score 0.31; CTD; 1 papers
- ADCY3 (adenylate cyclase 3): score 0.30; CTD; 1 papers
- ADCY8 (adenylate cyclase 8): score 0.30; CTD; 1 papers
- ALB (albumin): score 0.30; CTD; 1 papers
- FASLG (Fas ligand): score 0.30; CTD; 1 papers
- ASS1 (argininosuccinate synthase 1): score 0.30; CTD; 1 papers
- CASP3 (caspase 3): score 0.30; CTD; 1 papers
- CREM (cAMP responsive element modulator): score 0.30; CTD; 1 papers
- HMOX1 (heme oxygenase 1): score 0.30; CTD; 1 papers
- RELA (RELA proto-oncogene, NF-kB subunit): score 0.30; CTD; 1 papers
- THBS2 (thrombospondin 2): score 0.30; CTD; 1 papers
